# NONHSAG037088

Organism: Homo sapiens
Source: miEAA, NPInter mature

microRNAs (9):
hsa-miR-1251-5p, hsa-miR-125a-3p, hsa-miR-22-3p, hsa-miR-28-3p, hsa-miR-296-3p, hsa-miR-346, hsa-miR-371a-3p, hsa-miR-551a, hsa-miR-551b-5p
